Trigonocephaly
Homo sapiens, DisGeNET, curated associations

UMLS: C0265535
Class: Congenital Abnormality

Associated genes (16):
- FREM1 (FRAS1 related extracellular matrix 1): score 0.70; CTD, GENOMICS_ENGLAND, ORPHANET; 1 papers
- FGFR1 (fibroblast growth factor receptor 1): score 0.64; CTD, ORPHANET; 1 papers
- FGFR2 (fibroblast growth factor receptor 2): score 0.40; CTD; 3 papers
- BMP2 (bone morphogenetic protein 2): score 0.30; CTD; 1 papers
- EFNB1 (ephrin B1): score 0.30; CTD; 1 papers
- ERF (ETS2 repressor factor): score 0.30; CTD; 1 papers
- EZH2 (enhancer of zeste 2 polycomb repressive complex 2 subunit): score 0.30; CTD; 1 papers
- SMAD6 (SMAD family member 6): score 0.30; CTD; 0 papers
- NELL1 (neural EGFL like 1): score 0.30; CTD; 1 papers
- TCF12 (transcription factor 12): score 0.30; CTD; 1 papers
- TWIST1 (twist family bHLH transcription factor 1): score 0.30; CTD; 1 papers
- ZIC1 (Zic family zinc finger 1): score 0.30; CTD; 0 papers
- BBS9 (Bardet-Biedl syndrome 9): score 0.30; CTD; 1 papers
- IFT122 (intraflagellar transport 122): score 0.30; CTD; 1 papers
- WDR35 (WD repeat domain 35): score 0.30; CTD; 1 papers
- ALX4 (ALX homeobox 4): score 0.30; CTD; 0 papers
